type 1 orexin receptor binding
Rattus norvegicus, Gene Ontology annotations

Binding to a type 1 orexin receptor.

Identifier: GO:0031771
Synonyms: OX1 orexin receptor binding; type 1 hypocretin receptor binding
Parent terms: is a orexin receptor binding
Aspect: molecular function
Evidence codes: IBA biological aspect of ancestor; IDA direct assay

Genes annotated directly (1):
- Hcrt (hypocretin neuropeptide precursor): enables, IDA PMID:12890892; IBA
